GO term: N-acetylneuraminate metabolic process
Species: Escherichia coli K-12
Database: Gene Ontology annotations
Description: The chemical reactions and pathways involving N-acetylneuraminate, the anion of 5-(acetylamino)-3,5-dideoxy-D-glycero-D-galacto-non-3-ulosonic acid.
Identifier: GO:0006054
Synonyms: N-acetylneuraminate metabolism
Parent terms: is a amino sugar metabolic process; is a carboxylic acid metabolic process
Child terms with annotated genes: N-acetylneuraminate catabolic process (10)
Aspect: biological process
Evidence codes: IMP mutant phenotype

Genes annotated directly (1):
- nanS (N-acetyl-9-O-acetylneuraminate esterase): acts upstream of or within, IMP PMID:19749043

Further genes annotated to more specific terms (10):
nagA, nanA, nanQ, nagB, nanK, nanE, nanM, agaI, yieK, nanY
